Disease: CNS neuroblastoma with FOXR2 activation
Species: Rattus norvegicus
Database: Rat Genome Database disease ontology annotations
Description: A central nervous system neuroblastoma that is characterized by FOXR2 activation and that is composed of small, round cells with hyperchromatic nuclei surrounded by a clear halo.
Identifier: DOID:0080906
Synonyms: central nervous system neuroblastoma with FOXR2 activation; CNS NB-FOXR2; CNS neuroblastoma, FOXR2-activated
Parent terms: is a central nervous system neuroblastoma
Evidence codes: ISO sequence orthology

Genes annotated directly (2):
- Akt3 (AKT serine/threonine kinase 3): ISO from ClinVar PMID:18813315
- Dis3 (DIS3 exosome endoribonuclease and 3'-5' exoribonuclease): ISO from ClinVar PMID:20531386
